Disease: amelogenesis imperfecta, type 3A
Species: Homo sapiens
Database: GenCC gene-disease validity submissions
Identifier: MONDO:0007538

Genes (4):
- AMTN (amelotin): supportive (autosomal dominant, Orphanet) PMID:27412008
- ITGB6 (integrin subunit beta 6): supportive (autosomal dominant, Orphanet) PMID:24319098
- SACK1H (scaffolding CK1 anchoring protein H): strong (autosomal dominant, Labcorp Genetics (formerly Invitae)) PMID:187230 PMID:18252228; strong (autosomal dominant, PanelApp Australia) PMID:18252228 PMID:18484629
- SLC24A4 (solute carrier family 24 member 4): supportive (autosomal dominant, Orphanet) PMID:23375655
